Organism: Homo sapiens
Source: ChEA3 tissue library, heart
Content: genes co-expressed with the factor in samples of this tissue

Co-expressed genes (300):
ORC3, ZNF225, POT1, C21orf91, NSUN6, STX17, RAD17, ZNF559-ZNF177, OBI1, ZNF573, TTC5, PEX1, HAUS2, CCDC18, TTC21B, ZNF420, DPY19L4, ZNF140, WDR70, BEND7, MACROD2, ZBTB35, CCDC146, CNOT10, APIP,
BCLAF3, ERCC8, CBLL1, ZNF410, FAR2, WRN, ZNF845, TBCE, MTERF1, IFT38, FAM204A, ZNF717, TMEM62, DIRC3, ZNF23, MCM9, ZSCAN20, PARG, MAP9, MNAT1, NAALADL2, ROCK1, ACVR2A, WDR89, HSPA14,
CCDC181, MARK1, GALNT11, EML6, TMF1, ZNF322, CFAP70, TMEM144, B4GALT6, CREB1, DENND6A, RNF2, DHX57, ANKRD18EP, RAB11FIP2, CTD-2331H12.8, ZNF530, RCAN3, ZRANB1, RAD52, FBXO16, IFT70A, PRELID2, THUMPD3, TCTN2,
ELOA, SMAD1, CUL5, CD96, OSGEPL1, UMAD1, TDRKH, LMLN, SASS6, MCPH1, LRRC7, ZNF529, SHQ1, WARS2, ZNF778, TLCD4-RWDD3, CTD-2554C21.2, ZNF780A, ZNF578, DNAI4, NSUN3, ZNF133, ZNF816, DUS2, ARMCX4,
LRIF1, ZNF433, UBE2Q2, CIBAR1, GTPBP10, SENP8, KIF27, PIWIL4, ALG10, MIER3, ZNF846, MOSMO, DIS3L, P2RX7, FXYD6-FXYD2, ABRAXAS1, C14orf93, ZNF28, ENTPD3, CEP152, TANGO6, SMIM8, MRPS31P5, THAP9, DTWD1,
SMIM26, SP140, DHX29, CERS6, SLX4, SUGT1, LILRA1, FGGY, SNX16, ULK4, INTS12, NOL10, ZKSCAN7, KRABD4, SLC22A4, ZNF22, USP3, EDRF1, ZNF256, ZNF718, NAB1, ANKRD26, PIP4P2, CSNK1A1, RBM19,
ZNF518A, ZNF829, METTL6, PGPEP1L, DONSON, SSPN, MMAA, ZMYM4, DET1, ZBTB1, CDC14A, RP5-1021I20.4, CDC40, ZNF470, TAF1A, TMEM260, PRR4, IFT70B, METTL15, TAOK1, LILRB4, CDC27, SLC6A12, CCNC, ZFP1,
PLB1, SYT16, FOXP2, SLC25A51, MFAP3, ZFY, BBS12, SLC30A5, API5, ERMAP, PHLPP2, PRPF18, PRKG1, ZNF790, NARS2, CSNK1G1, TTLL1, HEATR3, CWC15, NDUFV2, LIAT1, EIF4ENIF1, PCTP, ARK2N, AL365273.1,
MRPL46, SLC25A16, TTC3P1, GPATCH2L, EML1, ZNF354C, POLR1E, ERVK3-1, CHM, SERHL2, CASP8AP2, RP11-113D6.10, PPFIA1, STXBP4, CCDC148, LINC01347, ZNF773, ZNF701, ZNF549, FAM47E, FAM91A1, SYNJ2BP, ZNF876P, RPRD1A, YAP1,
ZNF154, NBPF12, LRRC37A15P, VDAC1P8, BRI3BP, HLA-L, RP11-568K15.1, ADAP2, MCTP2, GNB4, NCKAP1L, DPH5, RMP64, LSM11, HEMK2, C1QTNF3-AMACR, SPTY2D1, GUSBP1, EHBP1, EPC1, ZNF137P, ZNF283, LRRC58, RP11-611L7.2, SHLD2,
CCDC197, EIF2AK3, ASB9, ZNF550, CSNK2A1, PARGP1, RSRC1, COG7, BMS1, EIF2B2, KIF13B, ANO5, LARP7, ANKEF1, ELP3, RP11-98J23.2, LRRC37A17P, ATOSA, USP30, NOS2, LRRC37BP1, ZNF19, ZDHHC20, RRN3P1, KIZ,
PRIM2, SCAMP1, JRK, SETMAR, LL22NC03-80A10.6, IQCH, RP11-23J9.7, RP11-159D12.5, ALKAL2, FLACC1, NVL, CAPS2, SETD4, ORC2, ZNF615, CDC42EP3, CTD-2116N17.1, C2orf69, DISC1, SMCO4, LCORL, POLR1HASP, SUZ12P1, CC2D2B, LRRC8B

Transcription factor: ZNF569 (zinc finger protein 569)
